Organism: Homo sapiens
Source: miEAA, NPInter mature

microRNAs (7):
hsa-miR-299-3p, hsa-miR-493-5p, hsa-miR-147b-3p, hsa-miR-542-3p, hsa-miR-7153-5p, hsa-miR-19b-1-5p, hsa-miR-758-3p

microRNA set: TIGD6
